# BMS-911543

Organism: Homo sapiens
Source: Probes & Drugs

Targets (11):
- JAK1 (Janus kinase 1): inhibitor; biochemical pActivity 6.45; cellular pActivity 6.44
- PDE4A (phosphodiesterase 4A): biochemical pActivity 5.25
- CYP3A4 (cytochrome P450 family 3 subfamily A member 4): biochemical pActivity 5.52
- PDE4C (phosphodiesterase 4C): biochemical pActivity 5.25
- TYK2 (tyrosine kinase 2): inhibitor; biochemical pActivity 7.18
- JAK2 (Janus kinase 2): inhibitor, modulator; biochemical pActivity 9.0; cellular pActivity 7.15; drug target
- CYP1A2 (cytochrome P450 family 1 subfamily A member 2): biochemical pActivity 6.0
- NQO2 (N-ribosyldihydronicotinamide:quinone dehydrogenase 2): biochemical pActivity 5.23
- PDE4B (phosphodiesterase 4B): biochemical pActivity 5.25
- JAK3 (Janus kinase 3): inhibitor; biochemical pActivity 7.14
- PDE4D (phosphodiesterase 4D): biochemical pActivity 5.25
